# ATF4-CREB1 transcription factor complex

Organism: Mus musculus
Source: Gene Ontology annotations
Aspect: cellular component
Evidence codes: IBA biological aspect of ancestor; IDA direct assay; IEA electronic annotation; ISO sequence orthology

Transcription factor complex consisting of ATF4 and CREB1 subunits that is capable of binding to cAMP response element (CRE) (consensus: 5'-GTGACGT[AC][AG]-3') as part of the positive regulation of transcription. Regulatory targets include the GRP78 (HSPA5) promoter in humans, whose activation by this complex is part of the ER stress response pathway.

Genes annotated directly (4):
- Crem (cAMP responsive element modulator): part of, IBA
- Atf1 (activating transcription factor 1): part of, IBA
- Creb1 (cAMP responsive element binding protein 1): part of, IDA (existence overlaps response to endoplasmic reticulum stress) PMID:12871976; IBA; IEA; ISO
- Atf4 (activating transcription factor 4): part of, IDA (existence overlaps response to endoplasmic reticulum stress) PMID:12871976; IBA; IEA; ISO

Identifier: GO:1990589
Parent terms: is a RNA polymerase II transcription regulator complex
